Gene set: PMC6615864-elife-46793-supp1.xlsx-Fig 3B GW PhenDC3 genes-Gene MASTL
Species: Homo sapiens
Database: Enrichr library Rummagene kinases
Study: PMC6615864
Set type: gene sets mined from supplementary tables of open-access papers
Resource: https://rummagene.com/

Genes (799):
ABCB1, ABCB6, ABCG8, ABHD17A, ACAD9, ACTR3, ACTR6, ACVR2B, ADAR, ADD1, ADSL, ADSS2, AFAP1L1, AHCYL1, AHCYL2, AHR, AHSA1, AIFM1, AIM2, ALK, AMD1, ANAPC4, ANAPC5, ANKRD27, ANLN,
API5, ARGLU1, ARHGAP28, ARHGAP4, ARIH1, ARL14EP, ARNT, ASCC2, ASCC3, ASH2L, ASNS, ATAD3A, ATAD3B, ATAD3C, ATF4, ATG2A, ATP1A3, ATP5F1A, ATP5F1C, ATP5PB, ATP5PD, ATP5PO, ATR, ATRX, AURKB,
BAD, BAHD1, BARD1, BCL2L14, BCLAF1, BDP1, BEND2, BHLHE41, BMS1, BOP1, BPTF, BRCA1, BRCA2, BTF3, CACNG3, CACTIN, CACUL1, CAMSAP2, CAND1, CAPN10, CARM1, CARS1, CASP7, CASP8AP2, CASTOR1,
CATSPER2, CBR4, CBX3, CC2D2B, CCAR1, CCDC24, CCDC6, CCDC93, CCL24, CCL26, CCNC, CCNE1, CCNT1, CDC23, CDC37, CDC42SE1, CDC6, CDC7, CDK12, CDK13, CDK8, CDV3, CENPB, CENPC, CENPE,
CENPN, CEP41, CEP85L, CERK, CFAP20, CFAP263, CFAP410, CFAP68, CFAP97, CFDP1, CHAF1B, CHCHD3, CHD1, CHD2, CHD8, CHEK1, CHMP1B, CHMP2A, CHRD, CHTF18, CIB2, CIP2A, CIT, CKM, CLASP1,
CLDN25, CLEC2L, CLSTN2, CLSTN3, CMTR1, CNBP, CNGA4, CNOT2, CNOT3, COLEC12, COMMD2, CORO1C, COX11, COX4I1, CPLX1, CPSF1, CPSF2, CREB3L1, CRIP1, CROCC, CSN2, CSNK1A1, CSTF1, CTNNBL1, CTPS1,
CTSL, CTSV, CUL1, CUL3, CXXC1, CYC1, CYLD, DACH1, DCP2, DDX3X, DDX42, DDX46, DDX5, DDX6, DEK, DHFR, DHFR2, DHPS, DHX15, DHX30, DHX36, DHX38, DIDO1, DIO1, DIS3L,
DIS3L2, DKC1, DNAJA3, DNAJC11, DNAJC2, DNMT1, DPY30, DSN1, DTL, DYRK1A, DYRK1B, EAF2, EAPP, EEF1A1, EEF1A1P5, EFCAB6, EFCAB7, EGFL6, EHMT1, EI24, EIF1AX, EIF1AY, EIF2AK4, EIF2S2, EIF3D,
EIF3F, EIF3H, EIF4E, ELAC2, ELMO3, ELOB, ELOC, EMC2, EMC9, ERMARD, EWSR1, EXOSC10, EXOSC2, FAM117B, FAM120B, FAM174B, FASTKD2, FBRS, FBXL14, FBXO42, FCF1, FCRL3, FCRL5, FGFR3, FHIP2A,
FIP1L1, FOXL2, FSHR, GABRA5, GABRA6, GAR1, GART, GATB, GCN1, GMPR, GOLM1, GOT2, GPR108, GRIA1, GRSF1, GTF3A, GTPBP4, H2AC21, H2AZ1, H2BC13, H2BC18, H2BC5, H4C1, H4C11, H4C12,
H4C13, H4C14, H4C15, H4C16, H4C2, H4C3, H4C4, H4C5, H4C6, H4C8, H4C9, HAPSTR1, HARS1, HBA1, HBA2, HBEGF, HCLS1, HERC2, HINT3, HMGB1, HMX2, HNRNPC, HNRNPCL1, HNRNPCL2, HNRNPCL4,
HNRNPL, HNRNPU, HSCB, HSD17B10, HSF1, HSP90AB1, HSP90AB3P, HSPA14, HSPA4, HTATSF1, HTR6, HUWE1, IDH3A, IGFBP6, IMP4, IRAK2, IRF2, ISX, ITGB1, ITPA, ITPR2, IWS1, JAKMIP2, JARID2, JPH3,
JUNB, JUND, KAT5, KAT6A, KATNBL1, KCNG4, KCNH1, KEAP1, KHDC1, KHDC1L, KHDC4, KHSRP, KIAA2013, KIF14, KMT2A, KPNA4, LAMB1, LARP1, LARP7, LATS1, LATS2, LDHD, LETM1, LHX4, LIMCH1,
LMTK1, LPGAT1, LRCH4, LRPPRC, LRRC41, LRRFIP1, LSM12, LSM5, LUC7L3, MAK16, MAP3K4, MAP4K4, MAPK1, MAPK7, MASTL, MAT2A, MBD2, MC3R, MCM10, MCM2, MCM5, MCM6, MCM7, MCOLN1, MCRS1,
MDC1, MED13, MED23, MED24, MED25, MED8, METAP1, METTL14, METTL17, MFAP1, MFNG, MIER3, MIMS2, MMP2, MPHOSPH8, MPV17L, MRPL11, MRPL12, MRPL18, MRPL2, MRPL23, MRPL24, MRPL3, MRPL30, MRPL35,
MRPL37, MRPL38, MRPL4, MRPL47, MRPL54, MRPL58, MRPS10, MRPS15, MRPS16, MRPS5, MRPS9, MTBP, MTPAP, MTRR, MYCBP2, MYL12A, MYL12B, MZT2A, MZT2B, N4BP2, NAA11, NAA15, NARS1, NARS2, NBN,
NCAPG, NCAPG2, NCAPH, NCBP2, NCBP2L, NCKAP1, NDUFA5, NDUFA9, NDUFB5, NDUFB6, NDUFS1, NDUFS5, NDUFV1, NEB, NEDD8, NEK1, NF2, NINJ2, NLRP6, NMT1, NOL10, NOP14, NPEPL1, NRSN2, NSD2,
NSL1, NUBP2, NUBPL, NUFIP2, NUP133, NUP188, NUP58, NUP62, OBSL1, ODC1, OGDH, OGFR, OPA1, OR1A1, OR1A2, OR52K1, OR52K2, OR5I1, OR5L1, OR5L2, OR8B8, OR8K3, ORC1, OSBPL11, OSGEP,
OXR1, PABPN1, PABPN1L, PCNA, PCNX4, PDE10A, PDE3B, PDPK1, PDPK2P, PDZD8, PHACTR4, PHF2, PICK1, PIGR, PIGX, PIK3C2A, PIM2, PKMYT1, PLCG1, PLEC, PLPP7, PMPCB, PNISR, PNN, PNPLA8,
PNPT1, POLA2, POLG, POLI, POLR1B, POLRMT, POP5, PPP1CB, PPP1R18, PPP2R1A, PPP6C, PRB1, PRB2, PRB3, PRB4, PRH1, PRH2, PRKD1, PRKDC, PRMT1, PRMT8, PROKR1, PRP4K, PRPF39, PSAT1,
PSIP1, PSMA5, PSMC4, PTBP1, PTK7, PUM1, QDPR, RAB14, RACGAP1, RACK1, RANBP2, RAPGEF3, RASA1, RB1CC1, RBBP4, RBBP5, RBBP8, RBM10, RBM19, RBM28, RBM5, RBX1, RFC2, RFC4, RIF1,
RIN1, RIOX1, RIPPLY1, RMND5A, RNASEH1, RNF141, RNF2, RNF20, RNF207, RNF214, RNF8, RNPS1, ROCK2, RPA3, RPF1, RPL14, RPL23, RPL29, RPL39, RPL7, RPL9, RPLP1, RPS29, RPSA, RPSA2,
RRP15, RTEL1, RTRAF, RUNX1, RYBP, S100A16, S100PBP, SAE1, SAMD1, SART1, SCRT1, SCYL2, SDE2, SDHA, SETD2, SF3B3, SFSWAP, SFTA2, SFTPA1, SFTPA2, SGMS1, SGO1, SH3GLB2, SHOC2, SIAH2,
SIAH3, SIX5, SLC11A2, SLC15A5, SLC18B1, SLC22A14, SLC25A3, SLC25A51, SLC25A52, SLC25A53, SLC29A1, SLC2A2, SLC39A10, SLC45A4, SLC4A7, SLC6A1, SLC7A3, SLCO6A1, SLFN11, SLFN13, SLTM, SLU7, SMAD4, SMARCA5, SMC1A,
SMC6, SMCO4, SMG7, SMNDC1, SNPH, SNRNP40, SNRNP70, SNRPA1, SNRPB2, SNW1, SOCS5, SOD2, SON, SOWAHA, SOX5, SPACA7, SPATA2, SPATA31E1, SRA1, SRCAP, SREK1, SRRM1, SRRT, SRSF10, SRSF11,
SRSF2, SSB, SSBP1, SSU72, STARD3, STEEP1, STIP1, SUGP1, SUGT1, SUPT16H, SUPT20H, SUPV3L1, SYT15, SYT15B, SYTL3, TADA3, TBCE, TBL2, TBL3, TBPL1, TCEA3, TCERG1, TDRP, TEFM, TEX22,
TFAM, TFEC, TFIP11, THAP12, THBS2, TIAL1, TICRR, TIGD5, TIMELESS, TIMM23, TIMM23B, TIMM50, TIPIN, TLK2, TM4SF19, TMA7, TMA7B, TMEM158, TMEM33, TMOD4, TNFRSF19, TNPO1, TOMM20, TOMM22, TOMM40,
TOP1, TOPBP1, TOX4, TP73, TRAPPC12, TRAPPC8, TRIM28, TRIM29, TRIM35, TRMT10B, TRPV4, TSPAN2, TSPAN7, TTC14, TTF1, TTK, TUBGCP3, TUFM, TXN, TXNL4A, TXNRD1, TYMS, UBA2, UBA3, UBAP2L,
UBE2G1, UBE2H, UBE2M, UBE2Q1, UBR5, UBTF, UBXN10, ULK1, UPP2, UQCR10, UQCRC1, UQCRC2, UQCRQ, USP15, USP19, USP37, USP39, USP42, USP5, USP7, USP9X, UTP14A, UTP14C, UTP20, UTRN,
UTS2B, VAMP8, VAPA, VARS2, VCP, WDR13, WDR4, WDR44, WDR5, WDR77, WDR82, WDR90, WEE1, WFDC11, WTAP, XPO4, XRCC4, XRN1, XYLT2, YARS2, YEATS4, YME1L1, YTHDC1, YWHAE, ZBBX,
ZBTB7A, ZC3H14, ZC3H15, ZC3H18, ZC3H4, ZCWPW1, ZEB2, ZFP3, ZFP36L1, ZFR, ZIC5, ZMPSTE24, ZMYND8, ZNF107, ZNF117, ZNF208, ZNF212, ZNF267, ZNF3, ZNF397, ZNF426, ZNF462, ZNF490, ZNF496, ZNF595,
ZNF598, ZNF708, ZNF716, ZNF718, ZNF726, ZNF728, ZNF729, ZNF732, ZNF800, ZNF830, ZNF836, ZNF841, ZNF865, ZNF880, ZNF90, ZNF91, ZNF99, ZNG1A, ZNG1B, ZNG1C, ZNG1E, ZNG1F, ZRANB2, ZXDC
